# abnormal cerebellar granule layer morphology

Organism: Mus musculus (genes given as human orthologs)
Source: Harmonizome dataset MPO Gene-Phenotype Associations
Set type: phenotype
Association: gene-phenotype associations from phenotyping studies of knockout mice
Measurement: association by various assays depending on phenotype

any structural anomaly of the innermost cortical layer of the cerebellum; contains densely packed small neurons, mostly granule cells with some Golgi cells are found at the outer border (Mammalian Phenotype Ontology, MP_0000886)

Genes (65):
PDYN, GM2A, GAS1, TMEM176B, UNC5C, SERPINE2, TNIK, ATP7A, PTF1A, ACP2, RORA, CP, ATM, PLXNA2, POU1F1, KCNJ6, EN2, USP14, FZD4, CASP3, NR1D1, POMK, AIFM1, TP53, CDK5R1,
PURA, CIT, AHI1, KRT1, CERS2, MYH10, AKT3, ATP1B2, GRID2, ABL1, PAX6, CTNNA2, ASTN1, PRKAB1, NFIA, AGTPBP1, MSX2, NFIB, DAB1, PEX2, CNTN1, RB1, LYST, GRIN2C, SCN8A,
CSTB, MECP2, SEMA4C, ASS1, CCND2, MTHFR, ATP2B2, CBLN1, NEUROD4, LGI1, RELN, PLP1, RPL27A, APC2, PLXNB2

Link: http://www.informatics.jax.org/searches/Phat.cgi?id=MP:0000886
